Gene list: rhombic lip
Species: Danio rerio
Database: FishEnrichr library Phenotype GeneRIF Predicted zscore
Set type: genes predicted for the term from their co-expression with genes already linked to it

Genes (84):
cers2b elavl1a smo jam3b ryk ybx1 arf1 dlc hoxb1a smarca4a greb1 lama1 frem1b cdkn1ca ptch2 col18a1a gata6 alcamb gspt1l prps1a olig4 ewsr1a metap2b ajuba cyp2aa9
pes1 igf2bp1 cemip2 yap1 fzd7a serpinh1b fgfr1a fbl meox1 efnb2b id1 mmp15b ssrp1a nkx2.7 sae1 fgf3 etv4 lamb1a gli2b notch3 zeb1b plod1a selenoh rab11a wls
fzd7b tfap2a her8a rbmx gar1 foxa2 akt2 epha4a gpc4 hdac1 myf5 cxadr pard6gb amotl2a bms1 sec31a dvl2 ephb4a fn1a krt8 wnt5b hoxd4a qkia neurog1 her1
msgn1 nog1 gli2a lfng cdx4 ephb4b en2a dld vangl2
